# Human cosavirus B 3C

Organism: Homo sapiens
Source: Enrichr library Virus-Host PPI P-HIPSTer 2020
Set type: human proteins that interact, or are predicted to interact, with a virus or viral protein
Resource: http://phipster.org/

Genes (35):
PKM, VCP, CTRB1, SFN, GRB2, FN1, PFAS, STAT3, YWHAH, YWHAZ, TERF2, ATM, YWHAG, CTNNB1, SRC, CUL4B, TK1, PSMC1, YWHAB, CTRB2, KATNAL2, TAP2, TERF1, F2, STAT1,
AFG2B, PSMC2, EP300, BRCA1, YWHAE, APP, FIGNL1, PSMC4, YWHAQ, XPO1
